Zelotomys hildegardeae: curated Gene Ontology annotations
Source: UniProt-GOA
Evidence codes: ISS sequence or structural similarity

cytochrome-c oxidase activity (molecular function, GO:0004129)
- MT-CO2 (Cytochrome c oxidase subunit 2): enables, ISS; contributes to, ISS

mitochondrial inner membrane (cellular component, GO:0005743)
- MT-CO2: located in, ISS

respiratory chain complex IV (cellular component, GO:0045277)
- MT-CO2: part of, ISS
